MP_ABNORMAL_CARTILAGE_PHYSIOLOGY
Mus musculus, MSigDB 2026.2.Mm, Mammalian Phenotype Ontology

any functional anomaly of the nonvascular, resilient, flexible connective tissue found primarily in joints, walls of the thorax, and tubular structures, but which also comprises most of the skeleton in early fetal life

Exact source: MP:0031306

Members (43):
Trip11, Fgf9, Wdr4, Glg1, Sfrp2, Ccn2, Matn3, Cant1, Evc2, Thra, Ihh, Thrb, Scube2, Edil3, Wnt9a, Tns3, Nlrp3, Spon1, Flnb, Fgfr3, Col2a1, Nudt7, Hspg2, Pthlh, Shh,
Nacc1, Mia3, Spin4, Derl2, Phex, Col9a1, Cav1, Phospho1, Pbx1, Sostdc1, Gpc6, Mir140, Enpp1, Papss2, Col27a1, Comp, Kdm6b, Esr1
